Compound: fucose
Species: Homo sapiens
Database: DSigDB
Evidence: Therapeutic Target Database

Inhibitor (18):
CD209, LTF, DPP4, ACHE, CTLA4, FCER1G, F7, ELANE, BCHE, PLAU, SELE, GLA, SELP, LCT, IGF1R, CTSS, C1S, FCER1A
